Disease: Doyne honeycomb retinal dystrophy
Species: Mus musculus
Database: Rat Genome Database disease ontology annotations
Description: A retinal drusen characterized by yellow-white deposits (drusen) that accumulate beneath the retinal pigment epithelium in the posterior pole of the eye in a honeycomb pattern and that has material basis in mutations in the EFEMP1 gene on chromosome 2p16.
Identifier: DOID:0060745
Synonyms: DHRD; Malattia Leventinese
Parent terms: is a autosomal dominant disease; is a optic disk drusen; is a retinal drusen
Evidence codes: IAGP association of genotype and phenotype; IMP mutant phenotype; ISO sequence orthology

Genes annotated directly (2):
- Prph2 (peripherin 2): ISO from ClinVar PMID:11139241
- Efemp1 (epidermal growth factor-containing fibulin-like extracellular matrix protein 1): IAGP from MouseDO; IMP PMID:17664227; ISO from CTD; 4 more
